Th1 and Th2 cell differentiation
Mus musculus, miEAA, KEGG mature

microRNAs (159):
mmu-miR-30e-5p mmu-miR-466d-3p mmu-miR-1929-5p mmu-miR-466i-5p mmu-miR-140-5p mmu-miR-124-5p mmu-miR-669m-3p mmu-miR-363-5p mmu-miR-378a-3p mmu-miR-199a-5p mmu-miR-15a-5p mmu-miR-466b-3p mmu-miR-329-3p mmu-miR-133a-5p mmu-miR-105 mmu-miR-206-3p mmu-miR-3475-3p mmu-miR-30a-5p mmu-miR-466l-5p mmu-miR-199b-3p mmu-miR-129-1-3p mmu-miR-669f-3p mmu-miR-30c-5p mmu-miR-466e-3p mmu-miR-3087-3p
mmu-miR-20a-5p mmu-miR-16-5p mmu-miR-1894-5p mmu-miR-290a-3p mmu-miR-125a-5p mmu-miR-291b-3p mmu-miR-384-5p mmu-miR-466m-3p mmu-miR-34c-5p mmu-miR-193a-3p mmu-miR-882 mmu-miR-30b-5p mmu-miR-150-5p mmu-miR-3110-5p mmu-miR-351-5p mmu-miR-467f mmu-miR-5133 mmu-miR-3082-3p mmu-miR-3095-5p mmu-miR-875-5p mmu-miR-193b-3p mmu-miR-466k mmu-miR-125b-5p mmu-miR-5135 mmu-miR-190a-5p
mmu-miR-1195 mmu-miR-1897-5p mmu-miR-3085-3p mmu-miR-5114 mmu-miR-3471 mmu-miR-3106-5p mmu-miR-466a-3p mmu-miR-541-5p mmu-miR-3082-5p mmu-miR-466d-5p mmu-miR-377-3p mmu-miR-146a-5p mmu-miR-323-3p mmu-miR-292a-5p mmu-miR-26a-5p mmu-miR-223-3p mmu-miR-466n-3p mmu-miR-3473d mmu-miR-466f-3p mmu-miR-124-3p mmu-miR-135a-2-3p mmu-miR-709 mmu-miR-301b-3p mmu-miR-34a-3p mmu-miR-17-5p
mmu-miR-3081-3p mmu-miR-1197-3p mmu-miR-1943-5p mmu-miR-7a-5p mmu-miR-1958 mmu-miR-19b-3p mmu-miR-297b-3p mmu-miR-302b-3p mmu-miR-181a-5p mmu-miR-804 mmu-miR-34a-5p mmu-miR-3089-5p mmu-miR-467a-5p mmu-miR-295-3p mmu-miR-466i-3p mmu-let-7e-5p mmu-miR-291a-3p mmu-miR-674-5p mmu-miR-136-5p mmu-miR-155-5p mmu-miR-342-3p mmu-miR-7b-5p mmu-miR-665-3p mmu-miR-290a-5p mmu-let-7b-5p
mmu-miR-466q mmu-miR-143-3p mmu-miR-302d-3p mmu-miR-5127 mmu-miR-466c-3p mmu-miR-3572-3p mmu-miR-34b-5p mmu-miR-200b-3p mmu-miR-185-5p mmu-miR-30d-5p mmu-miR-5125 mmu-miR-200c-3p mmu-miR-106b-5p mmu-miR-3077-3p mmu-miR-129-2-3p mmu-miR-146a-3p mmu-miR-1955-3p mmu-miR-29b-3p mmu-miR-466o-3p mmu-miR-590-3p mmu-miR-375-3p mmu-miR-505-5p mmu-miR-743b-5p mmu-miR-122-5p mmu-miR-151-5p
mmu-miR-188-3p mmu-miR-23a-3p mmu-miR-9-5p mmu-miR-466p-3p mmu-miR-3473a mmu-miR-138-5p mmu-miR-467g mmu-miR-3068-5p mmu-miR-380-3p mmu-miR-203-3p mmu-miR-2139 mmu-miR-302a-3p mmu-miR-3057-3p mmu-miR-24-3p mmu-let-7a-5p mmu-miR-141-3p mmu-miR-546 mmu-miR-146b-5p mmu-miR-466l-3p mmu-miR-362-3p mmu-miR-139-5p mmu-miR-3102-3p mmu-miR-29a-3p mmu-miR-149-5p mmu-miR-362-5p
mmu-miR-210-3p mmu-miR-340-5p mmu-miR-376c-3p mmu-miR-324-3p mmu-miR-208a-5p mmu-miR-499-5p mmu-miR-292a-3p mmu-miR-294-3p mmu-miR-3064-5p
